# FAD transmembrane transporter activity

Organism: Candida albicans SC5314
Source: Gene Ontology annotations
Aspect: molecular function
Evidence codes: IBA biological aspect of ancestor; ISS sequence or structural similarity

Enables the directed movement of flavin-adenine dinucleotide (FAD) from one side of a membrane to the other. FAD forms the coenzyme of the prosthetic group of various flavoprotein oxidoreductase enzymes, in which it functions as an electron acceptor by being reversibly converted to its reduced form.

Genes annotated directly (5):
- CAALFM_C304630WA (uncharacterized protein): enables, IBA
- CAALFM_C701880CA (flavin adenine dinucleotide transporter): enables, IBA
- FLC1 (putative flavin adenine dinucleotide transporter): enables, ISS PMID:16717099
- FLC2 (flavin adenine dinucleotide transporter): enables, ISS PMID:16717099
- FLC3 (Flc3p): enables, ISS PMID:16717099

Identifier: GO:0015230
Synonyms: flavin adenine dinucleotide transmembrane transporter activity; flavin-adenine dinucleotide transmembrane transporter activity
Parent terms: is a nucleotide transmembrane transporter activity
